# TCF12 (transcription factor 12) (part 2 of 5)

Organism: Homo sapiens
Source: UniBind robust binding sites
Method: ChIP-seq peaks with a well-placed motif match, within 1000 bases of a transcription start site; from most of the collection's experiments

Genes with a site, most supported first, continued:
SOAT1, ENSG00000227141, TDRD5, TOR1AIP1, AL353708.3, LHX4, ENSG00000230124, XPR1, KIAA1614, STX6, AL355482.1, RGS16, NPL, DHX9, ENSG00000287808, ENSG00000226570, LAMC1, LAMC2, NMNAT2, SMG7-AS1, ENSG00000289099, LOC100420254, TSEN15, NIBAN1, RNA5SP72,
RNF2, IVNS1ABP, ENSG00000273004, GS1-204I12.4, HMCN1, PRG4, LINC01036, AL136987.1, RGS2-AS1, RO60, UCHL5, B3GALT2, KCNT2, DENND1B, C1orf53, LHX9, ENSG00000287989, PTPRC-AS1, ENSG00000229989, NR5A2, LINC00862, ZNF281, AC104461.1, LOC124900414, KIF14,
ASCL5, TNNT2, LAD1, AC119427.1, TNNI1, PHLDA3, CSRP1, CSRP1-AS1, NAV1, IPO9, IPO9-AS1, TIMM17A, ELF3, ENSG00000234678, AL691482.3, GPR37L1, PTPRVP, LGR6, PPP1R12B, SYT2, RABIF, TMEM183A, PPFIA4, MYBPH, LINC01353,
ENSG00000288925, ZC3H11A, ZBED6, SNRPE, LOC105371689, AL592146.2, AL592146.1, GOLT1A, PIK3C2B, MDM4, AL512306.3, RNA5SP75, AC096675.1, DSTYK, TMCC2, MIR135B, BLACAT1, SLC45A3, LOC124900428, EIF2D, C1orf116, PFKFB2, YOD1, CD55, CR2,
ENSG00000203709, CD34, AL606753.2, LINC01717, AL023754.2, G0S2, TRAF3IP3, C1orf74, IRF6, ENSG00000289700, UTP25, RNU5A-8P, AL034351.3, KCNH1, ENSG00000234233, TRAF5, RD3, AC105275.1, SLC30A1, NTRAS, AL356310.1, LPGAT1, LPGAT1-AS1, PPP2R5A, LINC02608,
PACC1, AC092803.1, AC092803.4, BATF3, NSL1, TATDN3, PROX1-AS1, AC011700.1, PROX1, AL606537.1, SMYD2, CENPF, ENSG00000287008, KCTD3, RRP15, LINC02869, LYPLAL1, LYPLAL1-DT, EPRS1, IARS2, RAB3GAP2, C1orf115, MTARC1, ENSG00000286231, HLX,
ENSG00000289142, HLX-AS1, LINC02817, AL513314.1, BROX, AIDA, FAM177B, DISP1, SUSD4, TP53BP2, ENSG00000288999, DEGS1, NVL, CNIH3, CNIH3-AS2, ENSG00000286719, DNAH14, LBR, AC099066.1, SRP9, EPHX1, AL591895.1, PYCR2, ENSG00000255835, SDE2,
ENSG00000289341, LINC01703, ACBD3, MIXL1, PARP1, STUM, LOC124904530, PSEN2, ENSG00000288674, COQ8A, CDC42BPA, RPS18P3, SNAP47, MIR5008, WNT9A, C1orf35, GUK1, OBSCN-AS1, LOC124904535, RNF187, ENSG00000279306, ENSG00000183929, RAB4A, RAB4A-AS1, CCSAP,
RN7SKP276, ENSG00000290037, ACTA1, NUP133, ENSG00000223635, ABCB10, URB2, TAF5L, PGBD5, LOC124904544, COG2, AGT, CAPN9-AS1, LOC124904546, TTC13, ARV1, TRIM67, EGLN1, DISC1, ENSG00000274121, ENSG00000224436, RN7SL299P, MAP10, MAP3K21, ENSG00000289305,
SLC35F3, TARBP1, AL161640.1, LINC01132, LINC02961, ENSG00000289377, ENSG00000286263, LNCATV, AL732292.2, RBM34, ENSG00000289114, TBCE, LOC124904559, ENSG00000229291, NID1, ERO1B, ACTN2, RYR2, RNU6-725P, AL359551.1, FMN2, MAP1LC3C, CEP170, SDCCAG8, AKT3,
AL590483.1, CATSPERE, HNRNPU, BX323046.1, DRC8, ENSG00000272195, KIF26B-AS1, ENSG00000238224, SMYD3-AS1, SMYD3, ENSG00000227953, AHCTF1, ZNF670-ZNF695, ZNF670, ZNF496, ZNF496-DT, ENSG00000289728, NLRP3, ENSG00000226191, ENSG00000289367, ZNF672, ZNF692, ZNF692-DT, ZMYND11, GTPBP4,
AL359878.1, ADARB2, PFKP, PITRM1, AL139280.2, ENSG00000289882, ENSG00000289994, ENSG00000229672, AL450322.1, AL513303.1, ENSG00000233117, AC022535.3, MANCR, ENSG00000287023, AKR1E2, NET1, ENSG00000242147, TASOR2, ENSG00000270427, GDI2, AL596094.1, IL15RA, RBM17, PFKFB3, PFKFB3-AS1,
PRKCQ, PRKCQ-AS1, ENSG00000238266, LINC00706, ENSG00000285845, TAF3, AL390835.1, CELF2, USP6NL, USP6NL-AS1, CDC123, NUDT5, CAMK1D, MCM10, PHYH, AL355870.1, BEND7, AL157392.4, ENSG00000235410, FAM107B, SUV39H2, ENSG00000272853, MEIG1, ACBD7, ITGA8,
TRDMT1, VIM, HACD1, STAM, STAM-DT, CACNB2, MALRD1-AS1, PLXDC2, LOC124902388, NEBL, ENSG00000231920, MIR1915, MIR1915HG, MLLT10, DNAJC1, COMMD3, COMMD3-BMI1, BMI1, AL158211.2, SPAG6, LOC124902392, ENSG00000279819, RNA5SP304, MSRB2, ENSG00000286924,
KIAA1217, ARHGAP21, PRTFDC1, AL512598.1, ENSG00000285859, ENKUR, THNSL1, RNU6-632P, GAD2, ABI1, AL160291.1, LRRC37A6P, ENSG00000290843, RAB18, MKX, MPP7, ENSG00000282996, WAC, ENSG00000254635, BAMBI, RNU6-270P, RNU6-908P, LOC124902403, JCAD, DNM1P17,
MAP3K8, ENSG00000289874, AL590068.1, ENSG00000272381, ZEB1, ZEB1-AS1, ENSG00000286694, ENSG00000289412, ENSG00000233190, EPC1, ENSG00000233825, CCDC7, ENSG00000286409, ITGB1, RPL7AP53, AL121748.1, ELOBP4, PARD3, ENSG00000226386, AL392046.1, ZNF25, ZNF25-DT, ZNF33A, CCNYL2, ZNF33B,
LOC105378268, ENSG00000259869, LINC02623, ENSG00000285712, ZNF487, ZNF239, ZNF485, CAP1P2, ZNF32, AL137026.3, RASSF4, TMEM72-AS1, AL353801.3, ZNF22-AS1, ZNF22, OR13A1, MARCHF8, ZFAND4, ENSG00000289636, GPRIN2, ZNF488, MAPK8, AL138760.1, ERCC6, C10orf53,
OGDHL, SGMS1, ENSG00000226200, ASAH2B, AL589794.2, AC022537.1, MIR605, CSTF2T, DKK1, PRKG1-AS1, MIR548F1, CISD1, BICC1, RN7SKP196, PHYHIPL, AC026391.1, SLC16A9, MRLN, CCDC6, LINC01553, ENSG00000254271, CDK1, CABCOCO1, RTKN2, ZNF365,
ENSG00000285837, LOC283045, AC067751.1, EGR2, JMJD1C, JMJD1C-AS1, REEP3, AC022387.2, ENSG00000228065, LRRTM3, ENSG00000289325, DNAJC12, SIRT1, MYPN, ATOH7, HNRNPH3, RUFY2, DNA2, SLC25A16, TET1, STOX1, VPS26A, TACR2, TSPAN15, NEUROG3,
LOC101929021, MACROH2A2, AIFM2, TYSND1, SAR1A, PPA1, LRRC20, NODAL, CDH23, C10orf105, VSIR, PSAP, ENSG00000230526, ENSG00000289592, DNAJC9, DNAJC9-AS1, ENSG00000288559, PPP3CB, PPP3CB-AS1, USP54, SEC24C, LOC124902453, ZSWIM8, NDST2, ENSG00000272916,
CAMK2G, PLAU, VCL, AL596247.1, AP3M1, AC063962.1, KAT6B, DUSP13B, VDAC2, AC010997.3, ENSG00000272692, AC010997.5, ENSG00000279814, AC024603.1, KCNMA1, Metazoa_SRP, AC010163.1, AL583852.1, ZMIZ1-AS1, ZMIZ1, PPIF, AL133481.1, SFTPA2, PLAC9, ANXA11,
LINC00857, MAT1A, DYDC2, DYDC1, SH2D4B, NRG3, AL096706.1, AC069540.2, MIR346, AL844892.2, WAPL, WAPL-DT, BMPR1A, AC067750.1, ENSG00000270874, ENSG00000271880, ENSG00000272734, AL136982.7, AL157893.2, AL138767.1, PAPSS2, PTEN, KLLN, MLDHR, RNLS,
ENSG00000289952, LIPM, ACTA2, FAS, IFIT2, LOC124902477, IFIT3, KIF20B, AL157400.3, ENSG00000289512, HECTD2, FGFBP3-AS1, CPEB3, MARCHF5, IDE, KIF11, HHEX, ENSG00000285846, AL358613.2, CYP26A1, FFAR4, FRA10AC1, ENSG00000234724, PLCE1-AS1, AL139124.1,
PAWRP1, ENSG00000234026, PDLIM1, SORBS1, ENSG00000270099, CCNJ, ZNF518A, AC021037.1, TLL2, TM9SF3, PIK3AP1, LCOR, LOC112268065, FRAT2, ENSG00000225850, RRP12, PGAM1, MMS19, UBTD1, MARVELD1, ZFYVE27, GOLGA7B, GOLGA7B-DT, R3HCC1L, HPS1,
HPS1-AS1, ENSG00000289758, HPSE2, GOT1, GOT1-DT, AL513542.1, ENSG00000257582, NKX2-3, SLC25A28, ENSG00000260475, NANOGP6, DNMBP, CYP2C23P, CHUK, ENSG00000227492, CWF19L1, SCD, ENSG00000231188, OLMALINC, ENSG00000289301, PAX2, SEMA4G, LZTS2, SFXN3, KAZALD1,
KAZALD1-DT, ENSG00000288844, TLX1, TLX1NB, LBX1, LBX1-AS1, LINC03191, FBXW4, AC010789.2, FGF8, KCNIP2, LDB1, PPRC1, NOLC1, PITX3, NFKB2, FBXL15, MIR146B, C10orf95-AS1, SLC68A1, TRIM8, ENSG00000272933, ARL3, SFXN2, BORCS7,
ENSG00000270316, AL358790.1, CNNM2, LOC107984265, RPS15AP29, NT5C2, INA, NEURL1, NEURL1-AS1, SH3PXD2A-AS1, STN1, SFR1, GSTO1, GSTO2, ENSG00000228261, ITPRIP, CFAP58, CFAP58-DT, MAPKAPK5P1, ADD3, ADD3-AS1, MXI1, DUSP5, SMC3, RBM20,
ENSG00000289954, PDCD4, ENSG00000203497, SHOC2, BBIP1, ADRA2A, AL139120.1, TCF7L2, UBE2V1P5, VWA2, FHIP2A, ATRNL1, GFRA1, LOC107984273, SPMIP5, HSPA12A-AS1, SHTN1, AC023283.1, VAX1, MIR3663HG, MIR3663, EMX2, EMX2OS, PRLHR, AL139407.1,
NANOS1, LINC03036, PRDX3, GRK5, ENSG00000228485, RGS10, BAG3, INPP5F, ENSG00000282413, MCMBP, SEC23IP, PLPP4, WDR11, WDR11-DT, AC025947.1, NSMCE4A, CUZD1, PSTK, IKZF5, ACADSB, HMX3, HMX2, GPR26, CPXM2, EEF1AKMT2,
ENSG00000258539, AL731577.2, ENSG00000289280, CTBP2, AL157888.1, FANK1-AS1, INSYN2A, ENSG00000279725, EBF3, GLRX3, BNIP3, ENSG00000235010, PWWP2B, AL451069.2, ENSG00000226900, INPP5A, ADGRA1, ENSG00000256925, UTF1, VENTX, MIR202HG, MIR202, AL592071.1, TUBGCP2, ZNF511,
ZNF511-PRAP1, ECHS1, MTG1, CYP2E1, ENSG00000255533, IFITM3, PKP3, SIGIRR, ANO9, RASSF7, LMNTD2, IRF7, DEAF1, TMEM80, TALDO1, CEND1, SLC25A22, PANO1, CRACR2B, POLR2L, TSPAN4, ENSG00000287935, BRSK2, PRADX, IGF2,
IGF2-AS, ASCL2, CD81, CD81-AS1, TRPM5, KCNQ1-AS1, KCNQ1DN, CDKN1C, PHLDA2, CARS1, AC108448.3, OSBPL5, AC108448.1, ZNF195, ART5, ENSG00000289468, NUP98, PGAP2, RHOG, STIM1, STIM1-AS1, AC090587.2, MMP26, OR51H1, ENSG00000236248,
ENSG00000224295, OR52N2, FHIP1B, CNGA4, CCKBR, ENSG00000270435, CAVIN3, RRP8, ILK, AC091564.2, AC091564.5, MRPL17, COX6CP5, TUB, RIC3, RIC3-DT, STK33, ENSG00000255159, AKIP1, TMEM9B, ENSG00000254860, SCUBE2, MIR5691, IPO7, AC132192.1,
SWAP70, SBF2-AS1, LINC02709, SBF2, LOC101928008, ADM, ENSG00000254554, AMPD3, RNF141, IRAG1-AS1, EIF4G2, LOC101928053, ZBED5, ZBED5-AS1, LOC124902629, ENSG00000289919, GALNT18, DKK3, LINC02547, MIR6124, PARVA, AC009806.1, RASSF10, ENSG00000254670, BMAL1,
ENSG00000290083, BTBD10, CALCB, LINC02751, LINC02682, PLEKHA7, ENSG00000290957, SNORD14B, SNORD14A, KCNJ11, LINC02729, MYOD1, KCNC1, SAAL1, ENSG00000255254, HPS5, LDHA, TSG101, ENSG00000289499, SPTY2D1, ZDHHC13, CSRP3, ENSG00000255270, HTATIP2, AC090707.2,
SLC6A5, ENSG00000171714, FANCF, GAS2, ANO3, ENSG00000254819, BBOX1, METTL15, AC110058.1, LINC01616, KCNA4, MPPED2, DNAJC24, DCDC1, PAX6, ENSG00000281880, ENSG00000285283, WT1, WT1-AS, ENSG00000273908, ENSG00000276530, ENSG00000277119, PRRG4, QSER1, DEPDC7,
HIPK3, KIAA1549L, ENSG00000284969, CD59, ABTB2, CAT, PDHX, APIP, ENSG00000289526, ENSG00000255443, SLC1A2, SLC1A2-AS2, AL135934.1, FJX1, TRIM44, MIR3973, ENSG00000280321, COMMD9, PRR5L, LRRC4C, API5, ALKBH3-AS1, AC087521.3, C11orf96, ACCS,
EXT2, ALX4, AC010768.4, CD82, TSPAN18, TP53I11, SYT13, LINC02716, SLC35C1, CRY2, MAPK8IP1, LARGE2, PHF21A, AC116021.1, CREB3L1, DGKZ, CHRM4, AC090589.2, PACSIN3, ENSG00000243802, AC018410.2, NR1H3, ACP2, MIR4487, AC090559.2,
PTPMT1, MTCH2, MIR3161, ENSG00000273255, SLC43A3, RTN4RL2, TIMM10, SERPING1, MIR130AHG, YPEL4, SELENOH, ENSG00000254732, CTNND1, OR5BC1P, ENSG00000289621, GLYATL1, FAM111B, ENSG00000289635, FAM111A, FAM111A-DT, LOC100422399, LOC102723575, RN7SKP192, AP000640.1, STX3,
MS4A15, CCDC86, AP000777.2, TMEM132A, SLC15A3, VPS37C, VWCE, TKFC, DDB1, CPSF7, SDHAF2, ENSG00000256591, LOC105369329, LRRC10B, MIR4488, AP003559.1, LOC101927495, BEST1, FTH1, ENSG00000279491, INCENP, AP002793.1, TUT1, ENSG00000255508, B3GAT3,
GANAB, LRRN4CL, HNRNPUL2, HNRNPUL2-BSCL2, TMEM179B, AP001160.3, WDR74, RNU2-2, SLC3A2, PLAAT5, LGALS12, ATL3, ZFTA, SPINDOC, MARK2, NAA40, OTUB1, FLRT1, AP000721.2, AP006333.2, MACROD1, STIP1, ENSG00000288852, ENSG00000289486, TRPT1,
NUDT22, DNAJC4, PPP1R14B, PPP1R14B-AS1, AP001453.2, PLCB3, TRMT112, CCDC88B, LOC102723878, MIR7155, RPS6KA4, LINC02724, NRXN2, ENSG00000289058, RASGRP2, SF1, ENSG00000269038, CDC42BPG, GPHA2, BATF2, ARL2, ARL2-SNX15, VPS51, TM7SF2, AP003068.1,
ZNHIT2, AP003068.3, ENSG00000278952, SYVN1, CAPN1, CAPN1-AS1, SLC22A20P, CDC42EP2, SLC25A45, ENSG00000277599, ENSG00000289259, ENSG00000279243, ENSG00000290061, AP000769.2, TALAM1, SCYL1, RELA, RELA-DT, AP5B1, EFEMP2, FOSL1, DRAP1, C11orf68, TSGA10IP, CST6,
GAL3ST3, SF3B2, PACS1, AP006287.2, ENSG00000254855, ENSG00000245156, RIN1, BRMS1, SLC29A2, AP001107.5, NPAS4, MRPL11, DPP3, ENSG00000255517, BBS1, ZDHHC24, ACTN3, CCS, CCDC87, RBM14, RBM14-RBM4, RBM4B, SPTBN2, TOP6BL, LRFN4,
MIR6860, RHOD, SSH3, AP001885.2, POLD4, CORO1B, TMEM134, NDUFV1, AP003385.3, NDUFV1-DT, ENSG00000231793, TBX10, ENSG00000227834, ALDH3B2, TCIRG1, ENSG00000289908, CHKA, ENSG00000255236, KMT5B, C11orf24, LOC105369363, PPP6R3, TESMIN, IGHMBP2, MRPL21,
MRGPRF, ENSG00000255606, LTO1, FGF19, ANO1, FADD, PPFIA1, ENSG00000289074, SHANK2, KRTAP5-14P, INPPL1, PHOX2A, PDE2A, ARAP1, STARD10, P2RY2, LOC124902709, P2RY6, RELT, PLEKHB1, RAB6A, AP002770.1, PAAF1, COA4, UCP2,
AP003717.4, LIPT2, LIPT2-AS1, RNF169, AP001972.4, ENSG00000255136, MIR326, RPS3, SNORD15A, KLHL35, GDPD5, SERPINH1, MOGAT2, AP001922.3, UVRAG, ENSG00000255507, LINC02761, AP001189.5, ENSG00000291249, AP003119.3, GDPD4, ENSG00000224829, PAK1, AP003680.1, AAMDC,
KCTD14, USP35, KCTD21, AP002768.1, TENM4, RAB30, RAB30-DT, CCDC90B, ENSG00000255234, DLG2, LOC124902727, ENSG00000274006, ENSG00000254699, EED, ENSG00000288809, ME3, AP003059.2, FZD4, FZD4-DT, TMEM135, LOC101929174, GRM5, NOX4, MTNR1B, SLC36A4,
CEP295, ENSG00000250519, GPR83, MRE11, ANKRD49, C11orf97, FUT4, AMOTL1, ENSG00000245552, FAM76B, CEP57, MTMR2, CNTN5, ARHGAP42, ARHGAP42-AS1, YAP1, YAP1-DT, ENSG00000270868, BIRC3, BIRC2, ENSG00000288833, TMEM123, TMEM123-DT, ENSG00000256035, PDGFD,
CASP4, RNU4-55P, MSANTD4, AASDHPPT, KBTBD3, ENSG00000254433, GUCY1A2, CWF19L2, SLC35F2, RAB39A, ACAT1, AP002433.1, NPAT, ATM, POGLUT3, AP003027.1, C11orf87, FDX1, AP003973.2, POU2AF3, AP002008.1, LAYN, SIK2, PPP2R1B, CFAP68,
FDXACB1, ENSG00000258529, C11orf52, DIXDC1, AP003100.2, ENSG00000288070, NCAM1-AS2, ANKK1, AP003170.3, USP28, NNMT, RBM7, C11orf71, ENSG00000255663, CADM1, AP003174.1, ENSG00000236437, BUD13, BUD13-DT, APOA5, ENSG00000235910, SIDT2, PCSK7, RNF214, AP000757.2,
IL10RA, TMPRSS4, MPZL3, CD3E, AP001267.4, AP001267.2, TMEM25, TTC36-AS1, ENSG00000255239, DDX6, AP004609.3, CXCR5, BCL9L, MIR4492, RN7SL688P, UPK2, CENATAC, RPS25, TRAPPC4, ENSG00000283704, SLC37A4, HYOU1, NLRX1, DRC12, CBL,
MCAM, LOC124900316, C1QTNF5, USP2, ENSG00000263873, ENSG00000289553, KRT8P7, NECTIN1-AS1, NECTIN1, ENSG00000254854, LOC124902771, AP001360.1, TRIM29, POU2F3, TLCD5, GRIK4, SORL1, SORL1-AS1, MIR125B1, AP002762.3, BSX, LOC124900305, ZNF202, ENSG00000290080, OR8Q1P,
ENSG00000255045, VSIG2, ESAM-AS1, MSANTD2, MSANTD2-AS1, SLC37A2, PKNOX2, PKNOX2-DT, ENSG00000149557, LOC403312, STT3A, DDX25, AP000842.1, RPUSD4, SIRAL1, LOC105369558, KIRREL3-AS3, LINC02098, ENSG00000289093, ETS1-AS1, ENSG00000288975, KCNJ5, BARX2, TMEM45B, ST14,
ENSG00000255220, ZBTB44-DT, ADAMTS8, LINC02873, SNX19, AP002856.2, AP003025.2, LOC100419058, NTM, MIR4697, ENSG00000254481, GLB1L2, LINC02684, KDM5A, CCDC77, NINJ2, NINJ2-AS1, ERC1, LINC00942, AC005293.1, ENSG00000246627, ENSG00000256902, TEX52, TEAD4, PRMT8,
THCAT155, ENSG00000289105, CCND2, ENSG00000285901, CCND2-AS1, TIGAR, FERRY3, RAD51AP1, ENSG00000272921, KCNA1, AC005906.2, AC006063.4, CD9, RN7SL391P, SCNN1A, LTBR, TAPBPL, CD27-AS1, NCAPD2, MRPL51, GAPDH, ENSG00000255966, IFFO1, LPAR5, PIANP,
P3H3, GNB3, LRRC23, ENSG00000111671, RPL13P5, C12orf57, RNU7-1, U47924.2, PTPN6, MIR200C, MIR200CHG, MIR141, C1RL, C1RL-AS1, CLSTN3, AC018653.3, PEX5, AC018653.1, SLC2A14, ENSG00000290484, SLC2A3, RPS20P28, NECAP1, ENSG00000256004, ENSG00000256661,
LINC00612, A2M-AS1, GABARAPL1, STYK1, IQSEC3P2, LRP6, MANSC1, BORCS5, LOH12CR2, CREBL2, GPR19, MIR614, HEBP1, HTR7P1, AC023790.2, EMP1, H4C16, RERG, EPS8, DERA, LMO3, PLEKHA5, AEBP2, PDE3A, PYROXD1,
KCNJ8, ABCC9, CMAS, ST8SIA1, LINC02955, SOX5-AS1, IRAG2, KRAS, RASSF8, AC022509.3, SSPN, ENSG00000255968, ITPR2, TM7SF3, MED21, AC087257.1, REP15, AC009509.2, KLHL42, MANSC4, AC009511.2, PTHLH, AC012150.1, AC012150.2, FAR2-AS1,
TMTC1, ENSG00000276431, IPO8, AC012673.1, TSPAN11, SINHCAF, RESF1, ENSG00000255760, RNU6-494P, ENSG00000257643, YARS2, AC087588.3, PKP2, SYT10, ALG10, ENSG00000274293, ALG10B, CPNE8, ENSG00000257718, KIF21A, LRRK2, LINC01779, ENSG00000257228, AC090630.1, GXYLT1,
ENSG00000257225, PRICKLE1, PUS7L, IRAK4, TWF1, TMEM117, ENSG00000273015, AC009464.1, SLC38A1, AC025031.4, AC079906.1, AMIGO2, PCED1B, PCED1B-AS1, ENSG00000257906, RPAP3, ENSG00000257433, SLC48A1, AC121338.1, VDR, AC121338.2, TMEM106C, ENSG00000279840, COL2A1, ASB8,
ZNF641, AC090115.1, ADCY6, ADCY6-DT, RND1, ARF3, ENSG00000272822, AC011603.3, PRKAG1, TUBA1A, C1QL4, DNAJC22, SPATS2, ENSG00000257954, FMNL3, BCDIN3D, FAIM2, AQP6, RACGAP1, SMARCD1, GPD1, AC008147.1, LARP4, LETMD1, CSRNP2,
DAZAP2, SMAGP, CELA1, SLC4A8, SLC4A8-AS1, SCN8A, AC068987.2, TMDD1, ACVR1B, NR4A1, SMIM41, KRT80, AC055716.3, ENSG00000241146, KRT8, KRT18, IGFBP6, CSAD, ZNF740, SLC61A1, ESPL1, MYG1, MYG1-AS1, AAAS, SP1,
PCBP2, MAP3K12, TARBP2, AC023509.3, ATP5MC2, CISTR, HOXC13, HOXC13-AS, HOXC12, ENSG00000275589, ENSG00000277994, HOXC11, HOXC10, ENSG00000251151, ENSG00000273049, HOXC9, HOXC-AS2, HOXC-AS1, HOXC6, HOXC5, MIR615, ENSG00000250654, ENSG00000250432, LINC02381, CBX5,
COPZ1, ENSG00000289854, ZNF385A, ITGA5, NEUROD4, OR10AE3P, TMT1B, ITGA7, BLOC1S1, ENSG00000258311, RDH5, GDF11, PYM1, IKZF4, ERBB3, ESYT1, AC034102.6, MYL6, MYL6B-AS1, SMARCC2, AC073896.4, ANKRD52, PAN2, IL23A, STAT2,
RBMS2, ENSG00000278400, TAC3, STAT6, LRP1, NXPH4, COXFA4L2, R3HDM2, R3HDM2-DT, INHBE, GLI1, ARHGAP9, MARS1, PIP4K2C, B4GALNT1, CDK4, METTL1, EEF1AKMT3, ENSG00000257921, CTDSP2, ATP23, LRIG3, LRIG3-DT, SLC16A7, MIRLET7I,
LINC01465, MIRLET7IHG, AC048341.2, PPM1H, AVPR1A, ENSG00000279444, SRGAP1, LOC100419700, AC020611.2, AC025262.4, WIF1, LEMD3, LOC124902953, MSRB3, ENSG00000255866, LINC02425, RNA5SP362, IRAK3, GRIP1, CAND1, LINC02408, DYRK2, AC078777.1, ENSG00000251301, RAP1B,
ENSG00000289173, NUP107, LOC100507250, FRS2, BEST3, RAB3IP, RAB3IP-DT, MYRFL, LGR5, FAABTP, RAB21, TBC1D15, ENSG00000257723, ATXN7L3B, AC025257.1, KCNC2, CAPS2, GLIPR1L1, AC121761.2, GLIPR1L2, KRR1, PHLDA1, LNCOG, BBS10, OSBPL8,
ENSG00000257526, ZDHHC17, CSRP2, AC124784.1, E2F7, AC130415.1, ENSG00000257564, AC068993.2, SYT1, ENSG00000257894, PAWR, ENSG00000258048, PPP1R12A, PPP1R12A-AS1, ENSG00000238842, AC074031.1, MYF6, ACSS3, METTL25, CCDC59, AC091214.1, LRRIQ1, TSPAN19, ALX1, ENSG00000257912,
AC079598.1, RLIG1, ENSG00000289384, KITLG, ENSG00000252850, LOC105369885, DUSP6, AC010201.3, AC010201.1, ENSG00000139323, GALNT4, ENSG00000270344, POC1B-GALNT4, DCN, LINC02823, LINC01619, AC123512.1, ENSG00000205056, EEA1, LOC105369908, LINC02412, NUDT4, ENSG00000257252, SOCS2, SOCS2-AS1,
RN7SL630P, LOC105369911, AC073655.3, ENSG00000257847, TMCC3, NR2C1, VEZT, FGD6, LINC02410, AMDHD1, CCDC38, LTA4H, CDK17, RN7SKP11, AC007513.1, NEDD1, AC007656.2, ENSG00000257920, RMST, RNU4-41P, TMPO, TMPO-AS1, IKBIP, BLTP3B, RN7SL176P,
ENSG00000257489, GOLGA2P5, ACTR6, GAS2L3, ANO4, GNPTAB, AC084398.2, RPL9P24, ASCL1, AC026108.2, C12orf42, AC084364.3, NT5DC3, ENSG00000257327, TDG, UQCC6, ENSG00000288744, TXNRD1, TXNRD1-AS1, MIR3922, ALDH1L2, WASHC4, C12orf75-AS1, CASC18, AC079851.1,
AC011595.2, NUAK1, ENSG00000277715, TCP11L2, RFX4, RIC8B, ENSG00000257545, AC007695.1, TMEM263, TMEM263-DT, CRY1, ABTB3, PRDM4, ASCL4, ENSG00000257129, WSCD2, FICD, LINC01498, AC087893.2, USP30, ALKBH2, AC007637.1, FAM222A, AC084876.1, GIT2,
ATP2A2, ENSG00000289311, ANAPC7, ARPC3, VPS29, RAD9B, ENSG00000278993, TCTN1, PPP1CC, CCDC63, MYL2, VHRT, CUX2, MIR6760, SH2B3, ATXN2, ATXN2-AS, ALDH2, TRAFD1, RPL7AP60, RPH3A, RASAL1, CFAP73, DDX54, RITA1,
DRC10, TPCN1, SDSL, LHX5, ENSG00000257935, TBX5, TBX5-AS1, LOC105369998, TBX3, TBX3-AS1, AC078880.4, MED13L, MAP1LC3B2, AC083806.3, ENSG00000290033, HRK, FBXW8, KSR2, AC131159.1, WSB2, VSIG10, SUDS3, LOC124903031, AC026367.3, LINC02440,
SRRM4, HSPB8, PRKAB1, PRKAB1-AS1, CIT, RPLP0, PXN-AS1, RPS20P31, AC003982.1, COX6A1, ENSG00000111780, SRSF9, CABP1, HNF1A-AS1, C12orf43, P2RX4, CAMKK2, ANAPC5, LOC124903037, KDM2B, ENSG00000256742, ORAI1, MORN3, ENSG00000286586, RHOF,
AC084018.1, SETD1B, PSMD9, ENSG00000256950, AC069503.4, CFAP251, BCL7A, MLXIP, LRRC43, B3GNT4, DIABLO, ENSG00000257097, CLIP1, ZCCHC8, AC127002.2, DENR, ABCB9, MPHOSPH9, MTRFR, KMT5A, SNRNP35, AC145423.3, RILPL1, DDX55, GTF2H3,
EIF2B1, ATP6V0A2, DNAH10, CCDC92, AC068790.6, ZNF664, ENSG00000274874, ENSG00000178882, LOC105370047, ENSG00000279071, ENSG00000279087, UBC, MIR5188, AACS, TMEM132B, LINC00939, LINC02826, ENSG00000255595, ENSG00000286386, ENSG00000278866, ENSG00000279171, LINC00943, LINC02372, LOC105370061, AC079949.1,
AC079949.2, AC079949.5, ENSG00000279952, GLT1D1, TMEM132D, LINC02418, AC055717.2, FZD10, FZD10-AS1, STX2, RAN, ENSG00000280319, AC117500.3, ENSG00000279283, PUS1, ENSG00000255992, EP400, AC137590.2, EP400P1, NOC4L, DDX51, P2RX2, ENSG00000280311, PGAM5, GOLGA3,
ZNF26, ZNF84, ZNF84-DT, ZNF891, ZNF10, ENSG00000256825, ZNF268, ST6GALNAC4P1, ZMYM5, AL355001.2, ZMYM2, GJB2, ENSG00000279065, GJB6, IFT88, LOC105370103, IL17D, AL161772.1, ENSG00000279135, XPO4, LATS2, SKA3, MRPL57, MIPEPP3, LOC101928764,
GAPDHP52, FGF9, ENSG00000289860, ENSG00000234685, ENSG00000262619, RPLP1P13, SACS, LOC124903135, MIPEP, PCOTH, C1QTNF9, PARP4, AL391560.2, MTMR6, ATP8A2, LOC105370122, RNF6, AL138966.2, RBBP8P2, RASL11A, MTIF3, ENSG00000289827, GSX1, ENSG00000247381, PDX1,
LINC00543, CDX2, FLT3, PAN3, ENSG00000261485, RNU6-53P, SLC46A3, MTUS2, SLC7A1, UBL3, ENSG00000279499, LINC00426, ENSG00000289302, HMGB1, AL353648.1, USPL1, ALOX5AP, ENSG00000237879, ENSG00000236094, TEX26, TEX26-AS1, TEX26-AS2, ENSG00000286286, B3GLCT, FRY,
N4BP2L1, N4BP2L2, PDS5B, AL138820.1, KL, STARD13, AL139383.1, RFC3, ENSG00000280431, DCLK1, CCDC169, CCDC169-SOHLH2, SPART-AS1, SERTM1, ENSG00000215486, ALG5, LINC00547, POSTN, FREM2, LHFPL6, COG6, RNY4P14, LOC124903255, AZU1P1, ENSG00000215483,
RN7SKP2, ENSG00000288542, ENSG00000229473, WBP4, KBTBD7, VWA8, VWA8-AS1, AKAP11, EPSTI1, DNAJC15, ENSG00000233821, CCDC122, LACC1, SMIM2-AS1, ENSG00000289852, TSC22D1, ENSG00000225727, LOC105370185, AL359706.1, TPT1, ENSG00000170919, SLC25A30, ENSG00000251015, COG3, CBY2,
LINC00563, LINC01198, LRCH1, ESD, SUCLA2-AS1, FNDC3A, AL161421.1, MLNR, RCBTB1, EBPL, TRIM13, MIR3613, ENSG00000186047, FAM124A, INTS6, ATP7B, ALG11, NEK5, LOC101929657, NEK3, MRPS31P5, RNY4P24, THSD1, VPS36, CKAP2,
CKAP2-DT, ENSG00000290856, CNMD, MIR759, OLFM4, AL445288.1, PCDH9, KLHL1, ATXN8OS, DACH1, BORA, MZT1, KLF5, AL159972.1, AL353660.1, SSR1P2, ENSG00000223880, TBC1D4, COMMD6, LMO7-AS1, ENSG00000224933, KCTD12, FBXL3, MYCBP2-AS1, AC001226.1,
SLAIN1, MIR3665, LOC780529, POU4F1, ENSG00000236277, SLITRK1, SLITRK5, MIR17HG, GPC6-AS1, ENSG00000289204, ENSG00000289878, TGDS, GPR180, SOX21-AS1, SOX21, ABCC4, CLDN10, DZIP1, DNAJC3, DNAJC3-DT, UGGT2, ENSG00000234267, IPO5, MIR3170, AL161896.1,
STK24, ENSG00000224418, SLC15A1, ENSG00000260992, UBAC2, UBAC2-AS1, ENSG00000280734, ENSG00000203441, CLYBL, AL137139.2, ZIC5, AL355338.1, ZIC2, LINC00554, PCCA, ENSG00000274605, ENSG00000234354, GGACT, TMTC4, ENSG00000289594, NALCN, ITGBL1, ENSG00000229975, FGF14-IT1, FGF14-AS2,
AL138689.2, EFNB2, AL445649.1, LIG4, ABHD13, MYO16, IRS2, AL162497.1, COL4A2, COL4A1, ING1, LINC00354, SOX1-OT, SOX1, ENSG00000229520, LINC01044, TUBGCP3, MCF2L, ENSG00000235280, ENSG00000289354, AL356740.3, F7, LAMP1, GRTP1, ADPRHL1,
DCUN1D2, SLC9D1, GRK1, RASA3, UPF3A, CHAMP1, AL355075.3, ENSG00000259060, ANG, RNASE4, ENSG00000259171, EGILA, ENSG00000259130, SLC39A2, LOC101929718, AL161668.4, RNASE7, RN7SL650P, SALL2, TRAV8-6, TRD-AS1, ENSG00000259003, ENSG00000259054, MRPL52, PSMB11,
CDH24, LOC105370705, RNF212B, HOMEZ, ENSG00000270433, ENSG00000290642, BCL2L2-PABPN1, SLC22A17, EFS, ZFHX2, AP1G2, PSME1, EMC9, IPO4, AL136295.17, TM9SF1, ENSG00000288820, RABGGTA, AL096870.6, AL096870.8, LOC124903413, KHNYN, CBLN3, SDR39U1, ENSG00000258744,
FOXG1, ENSG00000257126, LINC01551, LINC02282, PRKD1, ENSG00000287142, SCFD1, COCH, AP4S1, STRN3, HECTD1, HEATR5A, HEATR5A-DT, DTD2, ENSG00000203546, NUBPL, ENSG00000257155, AL352984.1, ARHGAP5, ENSG00000258655, RNU6-7, AL161665.2, AL136298.1, ENSG00000289111, EGLN3,
BAZ1A-AS1, BAZ1A, ENSG00000151327, PPP2R3C, PRORP, ENSG00000258790, PSMA6, LINC00609, MBIP, AL132857.1, SFTA3, NKX2-1, ENSG00000253563, ENSG00000257520, PAX9, LOC105370455, SLC25A21, SLC25A21-AS1, ENSG00000289903, FOXA1, TTC6, FBXO33, LOC105370460, AL049870.3, KLHL28,
TOGARAM1, PRPF39, PRPF39-DT, FKBP3, MDGA2, RN7SL1, RPL36AL, MGAT2, DNAAF2, KLHDC1, NEMF, RN7SL3, RN7SL2, AL627171.1, ENSG00000282885, MIR6076, ENSG00000289531, SOS2, MIR4504, L2HGDH, DMAC2L, MAP4K5, ATL1, SAV1, ENSG00000289866,
ENSG00000258711, LINC00640, ENSG00000258537, RNU6-1291P, FRMD6, TXNDC16, GPR137C, PSMC6, STYX, GNPNAT1, GNPNAT1-DT, DDHD1, DDHD1-DT, BMP4, CNIH1, GMFB, CGRRF1, SAMD4A, GCH1, SOCS4, WDHD1, MAPK1IP1L, LGALS3, ENSG00000271180, FBXO34,
FBXO34-AS1, OTX2, OTX2-AS1, ENSG00000258776, NAA30, CCDC198, SLC35F4, ACTR10, PSMA3, LINC00216, ARID4A, PSMA3-AS1, TOMM20L, ENSG00000258658, JKAMP, ENSG00000258896, C14orf39, SIX6, AL049874.3, MNAT1, TRMT5, SLC38A6, CDC50B, HIF1A-AS3, ENSG00000186369,
AL390816.2, KCNH5, ENSG00000259093, PPP2R5E, ENSG00000261242, ESR2, AL161756.1, AKAP5, HSPA2, HSPA2-AS1, ENSG00000289290, SPTB, AL139022.2, MAX, FUT8, ENSG00000276116, PALS1, ATP6V1D, EIF2S1, PLEKHH1, VTI1B, RDH11, ZFYVE26, ENSG00000258623, ENSG00000287913,
ZFP36L1, ACTN1-DT, ENSG00000289180, AL359317.1, CCDC177, SRSF5, SMOC1, SLC8A3, MED6, MAP3K9, MAP3K9-DT, PCNX1, AC004825.2, ENSG00000258571, AC004817.3, SIPA1L1, SNORD56B, RGS6, AC004828.2, AL392024.1, AC005280.1, RIOX1, HEATR4, AC005225.2, MIR4505,
MIDEAS, MIDEAS-AS1, PTGR2, ENSG00000258653, COQ6, FAM161B, ABCD4, VRTN, NPC2, ISCA2, ENSG00000258425, LTBP2, DLST, EIF2B2, TMED10, AL691403.2, AF111167.1, ENSG00000258740, ENSG00000259687, JDP2, ENSG00000259319, FLVCR2, AF107885.2, VASH1, ENSG00000258569,
ANGEL1, AF111169.2, ENSG00000243225, ENSG00000289347, LINC02288, AC007686.2, AC007375.3, ZDHHC22, TMEM63C, AHSA1, VIPAS39, ISM2, SPTLC2, ENSG00000258829, AC022469.2, NRXN3, TSHR, GTF2A1, GTF2A1-AS1, SEL1L, FLRT2, FLRT2-AS1, AL049775.3, GALC, SPATA7,
AL162171.1, ZC3H14, EML5, TTC8, ENSG00000258752, ENSG00000258380, FOXN3, FOXN3-AS1, TDP1, PSMC1, AL161662.1, TTC7B-AS1, AL139193.1, DGLUCY, AL135818.1, PPP4R3A, FBLN5, ATXN3, CPSF2, NDUFB1, RIN3, LGMN, GOLGA5, CHGA, UBR7,
GON7, UNC79, ENSG00000279593, AL132642.1, IFI27L2, SERPINA9, GSC, ENSG00000285205, DICER1, ENSG00000258615, GLRX5, SNHG10, TUNAR, ATG2B, GSKIP, AK7, PAPOLA, ENSG00000260806, AL137786.3, VRK1, AL158800.1, LOC105370654, ENSG00000235785, BCL11B, CCDC85C,
AL160313.1, EVL, ENSG00000258982, YY1, SLC25A29, WARS1, WDR25, RN7SKP92, BEGAIN, ENSG00000225746, DIO3OS, AL118558.3, ENSG00000289482, DYNC1H1, HSP90AA1, WDR20, CINP, TECPR2, RCOR1, RPL23AP11, EXOC3L4, RAP2CP1, CKB, KLC1, PPP1R13B,
PPP1R13B-DT, AL132712.2, KIF26A, ENSG00000258748, ENSG00000289840, LINC02691, TMEM179, MIR4710, INF2, SIVA1, AL583722.2, ZBTB42, ENSG00000279140, CEP170B, CDCA4, GPR132, BTBD6, BRF1, PACS2, ENSG00000279495, CRIP2, CRIP1, TEDC1, IGHVIII-26-1, IGHV4-34
